# PGR (progesterone receptor) (part 6 of 14)

Organism: Homo sapiens
Source: GTRD 20.06
Method: at least one ChIP-seq meta-cluster of the factor in the promoter, -1000 to +100 bp from the transcription start site

Bound genes, continued:
ENSG00000242992, ENSG00000243014, ENSG00000243016, ENSG00000243022, ENSG00000243023, ENSG00000243024, ENSG00000243038, ENSG00000243193, ENSG00000243225, ENSG00000243243, ENSG00000243280, ENSG00000243300, ENSG00000243304, ENSG00000243307, ENSG00000243328, ENSG00000243347, ENSG00000243388, ENSG00000243402, ENSG00000243440, ENSG00000243479, ENSG00000243491, ENSG00000243494, ENSG00000243498, ENSG00000243501, ENSG00000243518,
ENSG00000243531, ENSG00000243538, ENSG00000243583, ENSG00000243609, ENSG00000243620, ENSG00000243621, ENSG00000243635, ENSG00000243674, ENSG00000243675, ENSG00000243679, ENSG00000243680, ENSG00000243686, ENSG00000243721, ENSG00000243744, ENSG00000243766, ENSG00000243781, ENSG00000243792, ENSG00000243802, ENSG00000243828, ENSG00000243832, ENSG00000243915, ENSG00000243930, ENSG00000243974, ENSG00000243981, ENSG00000243993,
ENSG00000243995, ENSG00000244009, ENSG00000244036, ENSG00000244039, ENSG00000244062, ENSG00000244065, ENSG00000244086, ENSG00000244119, ENSG00000244142, ENSG00000244153, ENSG00000244158, ENSG00000244159, ENSG00000244171, ENSG00000244193, ENSG00000244199, ENSG00000244239, ENSG00000244245, ENSG00000244247, ENSG00000244255, ENSG00000244265, ENSG00000244286, ENSG00000244300, ENSG00000244301, ENSG00000244313, ENSG00000244371,
ENSG00000244381, ENSG00000244461, ENSG00000244479, ENSG00000244480, ENSG00000244490, ENSG00000244510, ENSG00000244513, ENSG00000244541, ENSG00000244550, ENSG00000244556, ENSG00000244559, ENSG00000244560, ENSG00000244561, ENSG00000244571, ENSG00000244573, ENSG00000244585, ENSG00000244619, ENSG00000244627, ENSG00000244641, ENSG00000244642, ENSG00000244649, ENSG00000244653, ENSG00000244668, ENSG00000244676, ENSG00000244712,
ENSG00000244743, ENSG00000244753, ENSG00000244879, ENSG00000245059, ENSG00000245112, ENSG00000245281, ENSG00000245322, ENSG00000245330, ENSG00000245385, ENSG00000245468, ENSG00000245526, ENSG00000245552, ENSG00000245662, ENSG00000245694, ENSG00000245750, ENSG00000245768, ENSG00000245904, ENSG00000245910, ENSG00000245958, ENSG00000245970, ENSG00000246095, ENSG00000246100, ENSG00000246250, ENSG00000246263, ENSG00000246283,
ENSG00000246323, ENSG00000246334, ENSG00000246448, ENSG00000246451, ENSG00000246560, ENSG00000246575, ENSG00000246596, ENSG00000246627, ENSG00000246877, ENSG00000246889, ENSG00000246898, ENSG00000246982, ENSG00000247049, ENSG00000247199, ENSG00000247228, ENSG00000247311, ENSG00000247317, ENSG00000247324, ENSG00000247373, ENSG00000247381, ENSG00000247570, ENSG00000247699, ENSG00000247735, ENSG00000247844, ENSG00000247872,
ENSG00000248015, ENSG00000248019, ENSG00000248050, ENSG00000248092, ENSG00000248101, ENSG00000248118, ENSG00000248121, ENSG00000248126, ENSG00000248127, ENSG00000248138, ENSG00000248155, ENSG00000248161, ENSG00000248170, ENSG00000248208, ENSG00000248215, ENSG00000248216, ENSG00000248222, ENSG00000248227, ENSG00000248231, ENSG00000248235, ENSG00000248238, ENSG00000248275, ENSG00000248278, ENSG00000248283, ENSG00000248288,
ENSG00000248290, ENSG00000248305, ENSG00000248334, ENSG00000248336, ENSG00000248337, ENSG00000248340, ENSG00000248347, ENSG00000248350, ENSG00000248374, ENSG00000248375, ENSG00000248394, ENSG00000248397, ENSG00000248409, ENSG00000248415, ENSG00000248444, ENSG00000248448, ENSG00000248458, ENSG00000248471, ENSG00000248491, ENSG00000248503, ENSG00000248511, ENSG00000248515, ENSG00000248517, ENSG00000248532, ENSG00000248538,
ENSG00000248554, ENSG00000248564, ENSG00000248571, ENSG00000248577, ENSG00000248585, ENSG00000248587, ENSG00000248590, ENSG00000248591, ENSG00000248621, ENSG00000248641, ENSG00000248647, ENSG00000248668, ENSG00000248676, ENSG00000248696, ENSG00000248702, ENSG00000248716, ENSG00000248717, ENSG00000248725, ENSG00000248727, ENSG00000248740, ENSG00000248751, ENSG00000248752, ENSG00000248755, ENSG00000248767, ENSG00000248770,
ENSG00000248772, ENSG00000248775, ENSG00000248780, ENSG00000248785, ENSG00000248794, ENSG00000248795, ENSG00000248799, ENSG00000248807, ENSG00000248817, ENSG00000248821, ENSG00000248840, ENSG00000248846, ENSG00000248854, ENSG00000248861, ENSG00000248867, ENSG00000248873, ENSG00000248884, ENSG00000248903, ENSG00000248909, ENSG00000248916, ENSG00000248924, ENSG00000248925, ENSG00000248926, ENSG00000248949, ENSG00000248955,
ENSG00000248979, ENSG00000248986, ENSG00000248993, ENSG00000248996, ENSG00000248999, ENSG00000249006, ENSG00000249013, ENSG00000249014, ENSG00000249017, ENSG00000249019, ENSG00000249026, ENSG00000249031, ENSG00000249055, ENSG00000249056, ENSG00000249057, ENSG00000249065, ENSG00000249068, ENSG00000249069, ENSG00000249085, ENSG00000249096, ENSG00000249098, ENSG00000249112, ENSG00000249116, ENSG00000249129, ENSG00000249141,
ENSG00000249149, ENSG00000249157, ENSG00000249189, ENSG00000249206, ENSG00000249209, ENSG00000249210, ENSG00000249212, ENSG00000249215, ENSG00000249219, ENSG00000249238, ENSG00000249240, ENSG00000249249, ENSG00000249266, ENSG00000249271, ENSG00000249286, ENSG00000249287, ENSG00000249290, ENSG00000249301, ENSG00000249307, ENSG00000249311, ENSG00000249312, ENSG00000249319, ENSG00000249330, ENSG00000249332, ENSG00000249345,
ENSG00000249352, ENSG00000249359, ENSG00000249360, ENSG00000249372, ENSG00000249378, ENSG00000249407, ENSG00000249410, ENSG00000249412, ENSG00000249421, ENSG00000249467, ENSG00000249486, ENSG00000249490, ENSG00000249494, ENSG00000249514, ENSG00000249516, ENSG00000249519, ENSG00000249539, ENSG00000249540, ENSG00000249565, ENSG00000249572, ENSG00000249590, ENSG00000249599, ENSG00000249623, ENSG00000249649, ENSG00000249650,
ENSG00000249661, ENSG00000249669, ENSG00000249673, ENSG00000249679, ENSG00000249686, ENSG00000249689, ENSG00000249721, ENSG00000249727, ENSG00000249738, ENSG00000249740, ENSG00000249741, ENSG00000249743, ENSG00000249744, ENSG00000249755, ENSG00000249773, ENSG00000249774, ENSG00000249776, ENSG00000249779, ENSG00000249786, ENSG00000249806, ENSG00000249808, ENSG00000249819, ENSG00000249820, ENSG00000249843, ENSG00000249844,
ENSG00000249846, ENSG00000249849, ENSG00000249852, ENSG00000249898, ENSG00000249916, ENSG00000249936, ENSG00000249942, ENSG00000249947, ENSG00000249955, ENSG00000249956, ENSG00000249967, ENSG00000249973, ENSG00000249985, ENSG00000249986, ENSG00000249996, ENSG00000250025, ENSG00000250030, ENSG00000250031, ENSG00000250038, ENSG00000250039, ENSG00000250045, ENSG00000250048, ENSG00000250049, ENSG00000250053, ENSG00000250061,
ENSG00000250071, ENSG00000250080, ENSG00000250082, ENSG00000250105, ENSG00000250106, ENSG00000250114, ENSG00000250115, ENSG00000250129, ENSG00000250147, ENSG00000250159, ENSG00000250162, ENSG00000250174, ENSG00000250195, ENSG00000250202, ENSG00000250222, ENSG00000250238, ENSG00000250243, ENSG00000250244, ENSG00000250247, ENSG00000250253, ENSG00000250256, ENSG00000250264, ENSG00000250282, ENSG00000250293, ENSG00000250299,
ENSG00000250304, ENSG00000250309, ENSG00000250316, ENSG00000250322, ENSG00000250329, ENSG00000250330, ENSG00000250332, ENSG00000250339, ENSG00000250343, ENSG00000250344, ENSG00000250346, ENSG00000250347, ENSG00000250349, ENSG00000250350, ENSG00000250354, ENSG00000250357, ENSG00000250359, ENSG00000250362, ENSG00000250376, ENSG00000250377, ENSG00000250384, ENSG00000250387, ENSG00000250391, ENSG00000250398, ENSG00000250400,
ENSG00000250409, ENSG00000250411, ENSG00000250417, ENSG00000250424, ENSG00000250432, ENSG00000250441, ENSG00000250448, ENSG00000250461, ENSG00000250494, ENSG00000250496, ENSG00000250508, ENSG00000250517, ENSG00000250519, ENSG00000250522, ENSG00000250529, ENSG00000250535, ENSG00000250536, ENSG00000250538, ENSG00000250560, ENSG00000250562, ENSG00000250564, ENSG00000250568, ENSG00000250574, ENSG00000250587, ENSG00000250599,
ENSG00000250600, ENSG00000250602, ENSG00000250613, ENSG00000250620, ENSG00000250622, ENSG00000250629, ENSG00000250634, ENSG00000250644, ENSG00000250645, ENSG00000250654, ENSG00000250662, ENSG00000250666, ENSG00000250667, ENSG00000250678, ENSG00000250684, ENSG00000250705, ENSG00000250711, ENSG00000250715, ENSG00000250716, ENSG00000250727, ENSG00000250740, ENSG00000250753, ENSG00000250756, ENSG00000250762, ENSG00000250770,
ENSG00000250771, ENSG00000250778, ENSG00000250816, ENSG00000250825, ENSG00000250848, ENSG00000250850, ENSG00000250853, ENSG00000250860, ENSG00000250869, ENSG00000250885, ENSG00000250886, ENSG00000250900, ENSG00000250910, ENSG00000250913, ENSG00000250914, ENSG00000250921, ENSG00000250929, ENSG00000250938, ENSG00000250939, ENSG00000250962, ENSG00000250966, ENSG00000250968, ENSG00000250971, ENSG00000250973, ENSG00000250979,
ENSG00000250986, ENSG00000251001, ENSG00000251003, ENSG00000251011, ENSG00000251015, ENSG00000251032, ENSG00000251038, ENSG00000251062, ENSG00000251066, ENSG00000251079, ENSG00000251107, ENSG00000251108, ENSG00000251112, ENSG00000251123, ENSG00000251131, ENSG00000251151, ENSG00000251161, ENSG00000251182, ENSG00000251186, ENSG00000251188, ENSG00000251193, ENSG00000251196, ENSG00000251203, ENSG00000251204, ENSG00000251209,
ENSG00000251215, ENSG00000251229, ENSG00000251234, ENSG00000251249, ENSG00000251254, ENSG00000251273, ENSG00000251276, ENSG00000251285, ENSG00000251288, ENSG00000251298, ENSG00000251301, ENSG00000251304, ENSG00000251322, ENSG00000251333, ENSG00000251334, ENSG00000251342, ENSG00000251348, ENSG00000251356, ENSG00000251357, ENSG00000251363, ENSG00000251396, ENSG00000251405, ENSG00000251433, ENSG00000251435, ENSG00000251437,
ENSG00000251439, ENSG00000251440, ENSG00000251445, ENSG00000251450, ENSG00000251452, ENSG00000251453, ENSG00000251455, ENSG00000251461, ENSG00000251467, ENSG00000251483, ENSG00000251485, ENSG00000251495, ENSG00000251504, ENSG00000251508, ENSG00000251513, ENSG00000251521, ENSG00000251523, ENSG00000251526, ENSG00000251535, ENSG00000251537, ENSG00000251550, ENSG00000251552, ENSG00000251569, ENSG00000251583, ENSG00000251587,
ENSG00000251593, ENSG00000251604, ENSG00000251605, ENSG00000251619, ENSG00000251624, ENSG00000251627, ENSG00000251635, ENSG00000251638, ENSG00000251644, ENSG00000251661, ENSG00000251666, ENSG00000251670, ENSG00000251675, ENSG00000251680, ENSG00000251685, ENSG00000251715, ENSG00000251735, ENSG00000251802, ENSG00000251838, ENSG00000251844, ENSG00000251999, ENSG00000252011, ENSG00000252096, ENSG00000252139, ENSG00000252190,
ENSG00000252192, ENSG00000252200, ENSG00000252211, ENSG00000252291, ENSG00000252296, ENSG00000252409, ENSG00000252410, ENSG00000252438, ENSG00000252461, ENSG00000252473, ENSG00000252690, ENSG00000252787, ENSG00000252804, ENSG00000252839, ENSG00000252850, ENSG00000252870, ENSG00000252993, ENSG00000253047, ENSG00000253067, ENSG00000253079, ENSG00000253100, ENSG00000253105, ENSG00000253111, ENSG00000253120, ENSG00000253125,
ENSG00000253126, ENSG00000253133, ENSG00000253172, ENSG00000253173, ENSG00000253180, ENSG00000253181, ENSG00000253186, ENSG00000253196, ENSG00000253213, ENSG00000253217, ENSG00000253218, ENSG00000253224, ENSG00000253227, ENSG00000253228, ENSG00000253237, ENSG00000253242, ENSG00000253257, ENSG00000253258, ENSG00000253261, ENSG00000253266, ENSG00000253269, ENSG00000253288, ENSG00000253299, ENSG00000253319, ENSG00000253320,
ENSG00000253329, ENSG00000253330, ENSG00000253338, ENSG00000253341, ENSG00000253348, ENSG00000253364, ENSG00000253379, ENSG00000253382, ENSG00000253385, ENSG00000253390, ENSG00000253395, ENSG00000253396, ENSG00000253410, ENSG00000253413, ENSG00000253415, ENSG00000253421, ENSG00000253428, ENSG00000253429, ENSG00000253434, ENSG00000253438, ENSG00000253445, ENSG00000253454, ENSG00000253455, ENSG00000253456, ENSG00000253468,
ENSG00000253477, ENSG00000253480, ENSG00000253483, ENSG00000253496, ENSG00000253512, ENSG00000253520, ENSG00000253528, ENSG00000253535, ENSG00000253536, ENSG00000253541, ENSG00000253549, ENSG00000253552, ENSG00000253553, ENSG00000253555, ENSG00000253563, ENSG00000253564, ENSG00000253567, ENSG00000253570, ENSG00000253582, ENSG00000253603, ENSG00000253605, ENSG00000253606, ENSG00000253615, ENSG00000253617, ENSG00000253618,
ENSG00000253623, ENSG00000253630, ENSG00000253633, ENSG00000253639, ENSG00000253653, ENSG00000253655, ENSG00000253660, ENSG00000253665, ENSG00000253666, ENSG00000253669, ENSG00000253670, ENSG00000253676, ENSG00000253680, ENSG00000253688, ENSG00000253695, ENSG00000253698, ENSG00000253702, ENSG00000253707, ENSG00000253712, ENSG00000253720, ENSG00000253760, ENSG00000253772, ENSG00000253784, ENSG00000253785, ENSG00000253798,
ENSG00000253799, ENSG00000253801, ENSG00000253808, ENSG00000253810, ENSG00000253817, ENSG00000253819, ENSG00000253821, ENSG00000253823, ENSG00000253840, ENSG00000253841, ENSG00000253852, ENSG00000253861, ENSG00000253865, ENSG00000253874, ENSG00000253882, ENSG00000253884, ENSG00000253885, ENSG00000253889, ENSG00000253894, ENSG00000253897, ENSG00000253908, ENSG00000253912, ENSG00000253913, ENSG00000253915, ENSG00000253917,
ENSG00000253919, ENSG00000253923, ENSG00000253924, ENSG00000253929, ENSG00000253940, ENSG00000253945, ENSG00000253954, ENSG00000253959, ENSG00000253961, ENSG00000253966, ENSG00000253975, ENSG00000253981, ENSG00000254010, ENSG00000254013, ENSG00000254023, ENSG00000254027, ENSG00000254037, ENSG00000254042, ENSG00000254054, ENSG00000254061, ENSG00000254064, ENSG00000254065, ENSG00000254067, ENSG00000254070, ENSG00000254080,
ENSG00000254088, ENSG00000254091, ENSG00000254100, ENSG00000254104, ENSG00000254105, ENSG00000254112, ENSG00000254114, ENSG00000254119, ENSG00000254124, ENSG00000254131, ENSG00000254134, ENSG00000254140, ENSG00000254151, ENSG00000254163, ENSG00000254170, ENSG00000254182, ENSG00000254190, ENSG00000254192, ENSG00000254198, ENSG00000254199, ENSG00000254213, ENSG00000254215, ENSG00000254223, ENSG00000254225, ENSG00000254233,
ENSG00000254244, ENSG00000254246, ENSG00000254255, ENSG00000254262, ENSG00000254265, ENSG00000254271, ENSG00000254272, ENSG00000254273, ENSG00000254275, ENSG00000254279, ENSG00000254286, ENSG00000254294, ENSG00000254305, ENSG00000254308, ENSG00000254309, ENSG00000254310, ENSG00000254313, ENSG00000254314, ENSG00000254320, ENSG00000254328, ENSG00000254332, ENSG00000254333, ENSG00000254336, ENSG00000254342, ENSG00000254348,
ENSG00000254363, ENSG00000254367, ENSG00000254373, ENSG00000254388, ENSG00000254406, ENSG00000254417, ENSG00000254427, ENSG00000254428, ENSG00000254441, ENSG00000254447, ENSG00000254453, ENSG00000254454, ENSG00000254455, ENSG00000254456, ENSG00000254465, ENSG00000254481, ENSG00000254483, ENSG00000254487, ENSG00000254489, ENSG00000254496, ENSG00000254502, ENSG00000254509, ENSG00000254512, ENSG00000254518, ENSG00000254547,
ENSG00000254552, ENSG00000254553, ENSG00000254554, ENSG00000254555, ENSG00000254572, ENSG00000254590, ENSG00000254593, ENSG00000254596, ENSG00000254601, ENSG00000254607, ENSG00000254610, ENSG00000254616, ENSG00000254618, ENSG00000254635, ENSG00000254638, ENSG00000254670, ENSG00000254673, ENSG00000254678, ENSG00000254680, ENSG00000254687, ENSG00000254692, ENSG00000254699, ENSG00000254702, ENSG00000254706, ENSG00000254708,
ENSG00000254719, ENSG00000254722, ENSG00000254725, ENSG00000254727, ENSG00000254730, ENSG00000254732, ENSG00000254733, ENSG00000254735, ENSG00000254755, ENSG00000254762, ENSG00000254765, ENSG00000254771, ENSG00000254779, ENSG00000254780, ENSG00000254791, ENSG00000254798, ENSG00000254811, ENSG00000254812, ENSG00000254842, ENSG00000254843, ENSG00000254854, ENSG00000254855, ENSG00000254860, ENSG00000254871, ENSG00000254879,
ENSG00000254883, ENSG00000254884, ENSG00000254887, ENSG00000254892, ENSG00000254893, ENSG00000254906, ENSG00000254929, ENSG00000254935, ENSG00000254943, ENSG00000254944, ENSG00000254949, ENSG00000254966, ENSG00000254973, ENSG00000254974, ENSG00000254979, ENSG00000254984, ENSG00000254987, ENSG00000254988, ENSG00000255000, ENSG00000255001, ENSG00000255007, ENSG00000255022, ENSG00000255027, ENSG00000255045, ENSG00000255050,
ENSG00000255054, ENSG00000255057, ENSG00000255073, ENSG00000255074, ENSG00000255085, ENSG00000255088, ENSG00000255091, ENSG00000255093, ENSG00000255104, ENSG00000255105, ENSG00000255110, ENSG00000255111, ENSG00000255115, ENSG00000255121, ENSG00000255123, ENSG00000255125, ENSG00000255136, ENSG00000255138, ENSG00000255139, ENSG00000255141, ENSG00000255144, ENSG00000255145, ENSG00000255146, ENSG00000255147, ENSG00000255159,
ENSG00000255166, ENSG00000255182, ENSG00000255188, ENSG00000255193, ENSG00000255198, ENSG00000255200, ENSG00000255226, ENSG00000255230, ENSG00000255234, ENSG00000255236, ENSG00000255239, ENSG00000255254, ENSG00000255257, ENSG00000255267, ENSG00000255280, ENSG00000255288, ENSG00000255291, ENSG00000255292, ENSG00000255293, ENSG00000255300, ENSG00000255318, ENSG00000255326, ENSG00000255327, ENSG00000255329, ENSG00000255330,
ENSG00000255331, ENSG00000255338, ENSG00000255339, ENSG00000255342, ENSG00000255354, ENSG00000255356, ENSG00000255358, ENSG00000255361, ENSG00000255368, ENSG00000255369, ENSG00000255376, ENSG00000255377, ENSG00000255397, ENSG00000255400, ENSG00000255409, ENSG00000255418, ENSG00000255427, ENSG00000255432, ENSG00000255439, ENSG00000255442, ENSG00000255443, ENSG00000255457, ENSG00000255465, ENSG00000255469, ENSG00000255471,
ENSG00000255485, ENSG00000255486, ENSG00000255489, ENSG00000255497, ENSG00000255507, ENSG00000255508, ENSG00000255513, ENSG00000255515, ENSG00000255517, ENSG00000255518, ENSG00000255519, ENSG00000255533, ENSG00000255535, ENSG00000255539, ENSG00000255541, ENSG00000255546, ENSG00000255551, ENSG00000255552, ENSG00000255563, ENSG00000255568, ENSG00000255583, ENSG00000255585, ENSG00000255595, ENSG00000255606, ENSG00000255627,
ENSG00000255642, ENSG00000255663, ENSG00000255666, ENSG00000255669, ENSG00000255672, ENSG00000255679, ENSG00000255703, ENSG00000255723, ENSG00000255725, ENSG00000255726, ENSG00000255727, ENSG00000255730, ENSG00000255760, ENSG00000255763, ENSG00000255780, ENSG00000255790, ENSG00000255807, ENSG00000255835, ENSG00000255838, ENSG00000255864, ENSG00000255872, ENSG00000255883, ENSG00000255885, ENSG00000255892, ENSG00000255899,
ENSG00000255900, ENSG00000255909, ENSG00000255910, ENSG00000255921, ENSG00000255933, ENSG00000255947, ENSG00000255949, ENSG00000255958, ENSG00000255965, ENSG00000255966, ENSG00000255968, ENSG00000255972, ENSG00000255992, ENSG00000255995, ENSG00000256004, ENSG00000256007, ENSG00000256028, ENSG00000256030, ENSG00000256035, ENSG00000256044, ENSG00000256073, ENSG00000256081, ENSG00000256083, ENSG00000256098, ENSG00000256100,
ENSG00000256108, ENSG00000256128, ENSG00000256151, ENSG00000256155, ENSG00000256159, ENSG00000256164, ENSG00000256167, ENSG00000256171, ENSG00000256176, ENSG00000256196, ENSG00000256206, ENSG00000256209, ENSG00000256221, ENSG00000256237, ENSG00000256248, ENSG00000256263, ENSG00000256271, ENSG00000256276, ENSG00000256280, ENSG00000256282, ENSG00000256283, ENSG00000256292, ENSG00000256311, ENSG00000256343, ENSG00000256349,
ENSG00000256351, ENSG00000256361, ENSG00000256371, ENSG00000256372, ENSG00000256377, ENSG00000256378, ENSG00000256379, ENSG00000256385, ENSG00000256407, ENSG00000256420, ENSG00000256448, ENSG00000256450, ENSG00000256464, ENSG00000256494, ENSG00000256500, ENSG00000256514, ENSG00000256518, ENSG00000256540, ENSG00000256557, ENSG00000256566, ENSG00000256591, ENSG00000256594, ENSG00000256615, ENSG00000256627, ENSG00000256632,
ENSG00000256633, ENSG00000256646, ENSG00000256650, ENSG00000256678, ENSG00000256704, ENSG00000256708, ENSG00000256717, ENSG00000256720, ENSG00000256721, ENSG00000256725, ENSG00000256742, ENSG00000256756, ENSG00000256769, ENSG00000256774, ENSG00000256779, ENSG00000256790, ENSG00000256804, ENSG00000256810, ENSG00000256825, ENSG00000256827, ENSG00000256837, ENSG00000256843, ENSG00000256844, ENSG00000256851, ENSG00000256852,
ENSG00000256861, ENSG00000256879, ENSG00000256902, ENSG00000256904, ENSG00000256906, ENSG00000256913, ENSG00000256917, ENSG00000256925, ENSG00000256937, ENSG00000256943, ENSG00000256948, ENSG00000256950, ENSG00000256951, ENSG00000256953, ENSG00000256966, ENSG00000256982, ENSG00000256984, ENSG00000256987, ENSG00000257005, ENSG00000257021, ENSG00000257052, ENSG00000257060, ENSG00000257062, ENSG00000257087, ENSG00000257094,
ENSG00000257097, ENSG00000257119, ENSG00000257125, ENSG00000257126, ENSG00000257129, ENSG00000257135, ENSG00000257137, ENSG00000257146, ENSG00000257155, ENSG00000257159, ENSG00000257169, ENSG00000257179, ENSG00000257191, ENSG00000257193, ENSG00000257199, ENSG00000257221, ENSG00000257228, ENSG00000257237, ENSG00000257252, ENSG00000257271, ENSG00000257275, ENSG00000257288, ENSG00000257289, ENSG00000257296, ENSG00000257302,
ENSG00000257303, ENSG00000257319, ENSG00000257327, ENSG00000257341, ENSG00000257343, ENSG00000257345, ENSG00000257355, ENSG00000257359, ENSG00000257360, ENSG00000257364, ENSG00000257376, ENSG00000257379, ENSG00000257384, ENSG00000257389, ENSG00000257390, ENSG00000257402, ENSG00000257403, ENSG00000257405, ENSG00000257411, ENSG00000257415, ENSG00000257433, ENSG00000257477, ENSG00000257488, ENSG00000257489, ENSG00000257497,
ENSG00000257503, ENSG00000257512, ENSG00000257520, ENSG00000257539, ENSG00000257545, ENSG00000257564, ENSG00000257576, ENSG00000257580, ENSG00000257582, ENSG00000257599, ENSG00000257611, ENSG00000257622, ENSG00000257624, ENSG00000257643, ENSG00000257649, ENSG00000257657, ENSG00000257658, ENSG00000257666, ENSG00000257668, ENSG00000257674, ENSG00000257681, ENSG00000257683, ENSG00000257718, ENSG00000257723, ENSG00000257725,
ENSG00000257730, ENSG00000257763, ENSG00000257767, ENSG00000257773, ENSG00000257800, ENSG00000257802, ENSG00000257808, ENSG00000257818, ENSG00000257830, ENSG00000257839, ENSG00000257847, ENSG00000257865, ENSG00000257878, ENSG00000257883, ENSG00000257894, ENSG00000257896, ENSG00000257905, ENSG00000257906, ENSG00000257912, ENSG00000257921, ENSG00000257935, ENSG00000257941, ENSG00000257953, ENSG00000257954, ENSG00000257956,
ENSG00000257985, ENSG00000257986, ENSG00000257989, ENSG00000257991, ENSG00000258010, ENSG00000258011, ENSG00000258012, ENSG00000258016, ENSG00000258017, ENSG00000258026, ENSG00000258033, ENSG00000258036, ENSG00000258038, ENSG00000258044, ENSG00000258048, ENSG00000258071, ENSG00000258072, ENSG00000258074, ENSG00000258077, ENSG00000258082, ENSG00000258086, ENSG00000258090, ENSG00000258091, ENSG00000258101, ENSG00000258114,
ENSG00000258120, ENSG00000258125, ENSG00000258128, ENSG00000258130, ENSG00000258153, ENSG00000258159, ENSG00000258168, ENSG00000258175, ENSG00000258179, ENSG00000258186, ENSG00000258197, ENSG00000258202, ENSG00000258212, ENSG00000258215, ENSG00000258224, ENSG00000258225, ENSG00000258230, ENSG00000258244, ENSG00000258251, ENSG00000258253, ENSG00000258256, ENSG00000258271, ENSG00000258273, ENSG00000258285, ENSG00000258288,
ENSG00000258290, ENSG00000258300, ENSG00000258301, ENSG00000258304, ENSG00000258311, ENSG00000258325, ENSG00000258332, ENSG00000258352, ENSG00000258357, ENSG00000258359, ENSG00000258373, ENSG00000258376, ENSG00000258380, ENSG00000258384, ENSG00000258399, ENSG00000258402, ENSG00000258404, ENSG00000258408, ENSG00000258411, ENSG00000258415, ENSG00000258425, ENSG00000258427, ENSG00000258445, ENSG00000258446, ENSG00000258457,
ENSG00000258463, ENSG00000258465, ENSG00000258469, ENSG00000258474, ENSG00000258476, ENSG00000258477, ENSG00000258485, ENSG00000258491, ENSG00000258493, ENSG00000258500, ENSG00000258503, ENSG00000258507, ENSG00000258509, ENSG00000258511, ENSG00000258513, ENSG00000258527, ENSG00000258529, ENSG00000258531, ENSG00000258535, ENSG00000258537, ENSG00000258538, ENSG00000258539, ENSG00000258544, ENSG00000258552, ENSG00000258560,
ENSG00000258563, ENSG00000258566, ENSG00000258568, ENSG00000258569, ENSG00000258571, ENSG00000258578, ENSG00000258582, ENSG00000258590, ENSG00000258591, ENSG00000258592, ENSG00000258595, ENSG00000258599, ENSG00000258605, ENSG00000258608, ENSG00000258611, ENSG00000258615, ENSG00000258620, ENSG00000258622, ENSG00000258623, ENSG00000258626, ENSG00000258633, ENSG00000258636, ENSG00000258647, ENSG00000258648, ENSG00000258650,
ENSG00000258653, ENSG00000258655, ENSG00000258656, ENSG00000258657, ENSG00000258658, ENSG00000258665, ENSG00000258666, ENSG00000258668, ENSG00000258674, ENSG00000258675, ENSG00000258677, ENSG00000258679, ENSG00000258680, ENSG00000258685, ENSG00000258689, ENSG00000258690, ENSG00000258691, ENSG00000258692, ENSG00000258694, ENSG00000258704, ENSG00000258711, ENSG00000258728, ENSG00000258734, ENSG00000258737, ENSG00000258740,
ENSG00000258741, ENSG00000258743, ENSG00000258748, ENSG00000258752, ENSG00000258754, ENSG00000258759, ENSG00000258764, ENSG00000258765, ENSG00000258774, ENSG00000258777, ENSG00000258785, ENSG00000258788, ENSG00000258790, ENSG00000258793, ENSG00000258802, ENSG00000258805, ENSG00000258810, ENSG00000258813, ENSG00000258829, ENSG00000258851, ENSG00000258856, ENSG00000258859, ENSG00000258863, ENSG00000258870, ENSG00000258876,
ENSG00000258881, ENSG00000258887, ENSG00000258895, ENSG00000258900, ENSG00000258917, ENSG00000258924, ENSG00000258930, ENSG00000258934, ENSG00000258935, ENSG00000258948, ENSG00000258955, ENSG00000258956, ENSG00000258957, ENSG00000258959, ENSG00000258960, ENSG00000258963, ENSG00000258964, ENSG00000258967, ENSG00000258968, ENSG00000258973, ENSG00000258981, ENSG00000258982, ENSG00000258989, ENSG00000258993, ENSG00000258996,
ENSG00000258999, ENSG00000259003, ENSG00000259010, ENSG00000259013, ENSG00000259020, ENSG00000259021, ENSG00000259022, ENSG00000259023, ENSG00000259031, ENSG00000259032, ENSG00000259050, ENSG00000259053, ENSG00000259054, ENSG00000259059, ENSG00000259060, ENSG00000259064, ENSG00000259066, ENSG00000259078, ENSG00000259079, ENSG00000259080, ENSG00000259086, ENSG00000259088, ENSG00000259093, ENSG00000259094, ENSG00000259098,
ENSG00000259099, ENSG00000259109, ENSG00000259115, ENSG00000259121, ENSG00000259130, ENSG00000259132, ENSG00000259136, ENSG00000259137, ENSG00000259148, ENSG00000259155, ENSG00000259157, ENSG00000259160, ENSG00000259161, ENSG00000259162, ENSG00000259164, ENSG00000259167, ENSG00000259171, ENSG00000259192, ENSG00000259196, ENSG00000259201, ENSG00000259205, ENSG00000259215, ENSG00000259217, ENSG00000259228, ENSG00000259231,
ENSG00000259235, ENSG00000259238, ENSG00000259239, ENSG00000259242, ENSG00000259244, ENSG00000259246, ENSG00000259250, ENSG00000259251, ENSG00000259258, ENSG00000259265, ENSG00000259269, ENSG00000259270, ENSG00000259273, ENSG00000259275, ENSG00000259279, ENSG00000259280, ENSG00000259285, ENSG00000259288, ENSG00000259296, ENSG00000259304, ENSG00000259308, ENSG00000259315, ENSG00000259316, ENSG00000259318, ENSG00000259319,
ENSG00000259320, ENSG00000259322, ENSG00000259337, ENSG00000259338, ENSG00000259346, ENSG00000259347, ENSG00000259348, ENSG00000259349, ENSG00000259353, ENSG00000259354, ENSG00000259356, ENSG00000259358, ENSG00000259363, ENSG00000259367, ENSG00000259370, ENSG00000259372, ENSG00000259374, ENSG00000259375, ENSG00000259380, ENSG00000259389, ENSG00000259393, ENSG00000259397, ENSG00000259404, ENSG00000259405, ENSG00000259409
